Organism: Homo sapiens
Source: Harmonizome dataset GeneSigDB Published Gene Signatures
Set type: PubMedID
Association: gene-PubMedID associations by PubMedID of publication reporting gene signature
Measurement: association by data aggregation

Genes (13):
- AKR1B10 (aldo-keto reductase family 1 member B10)
- ALDH18A1 (aldehyde dehydrogenase 18 family member A1)
- CCDC97 (coiled-coil domain containing 97)
- CREB3L1 (cAMP responsive element binding protein 3 like 1)
- GPRC5B (G protein-coupled receptor class C group 5 member B)
- HIC2 (HIC ZBTB transcriptional repressor 2)
- HSPBAP1 (HSPB1 associated protein 1)
- MAP4 (microtubule associated protein 4)
- NAV3 (neuron navigator 3)
- PAM (peptidylglycine alpha-amidating monooxygenase)
- RBM10 (RNA binding motif protein 10)
- RCC2 (regulator of chromosome condensation 2)
- UBAP2L (ubiquitin associated protein 2 like)

Gene list: 18504433-Table3
Study: PMID:18504433
Link: http://genesigdb.org/genesigdb/signaturedetail.jsp?signatureId=18504433-Table3
